Organism: Homo sapiens
Source: Alliance of Genome Resources disease annotations
Evidence codes: IAGP association of genotype and phenotype; IEA electronic annotation

Associated genes (2):
- DSPP (dentin sialophosphoprotein): implicated via orthology, IEA based on Dspp (Mmu) | implicated, IAGP PMID:11175790; IAGP; IAGP PMID:15690376
- COL1A1 (collagen type I alpha 1 chain): implicated, IAGP PMID:11286811

Disease: dentinogenesis imperfecta
A tooth disease characterized by discolored, opalescent teeth that has material basis in mutation in the DSPP gene on chromosome 4q22.
Identifier: DOID:4154
Synonyms: capdepont teeth; Dentinogenesis Imperfecta 1; Dentinogenesis Imperfecta, Shields Type 2; Dentinogenesis Imperfecta, Shields Type Ii; DENTINOGENESIS IMPERFECTA TYPE 2; Dentinogenesis Imperfecta without Osteogenesis Imperfecta
Parent terms: is a autosomal dominant disease; is a tooth disease; is a Tooth Abnormalities
Child terms with annotated genes: osteogenesis imperfecta type 1 (1)
